# ZGPAT (zinc finger CCCH-type and G-patch domain containing) (part 1 of 2)

Organism: Homo sapiens
Source: TFLink, small- and large-scale evidence

Targets (5437):
CTSB, PROX1, VASP, DNAJC11, RBM38, GLDC, GMEB2, AP5M1, MRPL17, REXO4, MPHOSPH6, ZCRB1, ZNF827, TMEM41A, CKAP5, OTOP2, LPIN2, ZNF771, LCMT1, TMC8, MXD1, ZNRF2, RANBP3, RAB4A, UBA1,
DNAAF5, CASTOR3P, ARID5B, ARRDC2, PPP5D1P, TBX10, NSMCE2, NKAIN4, PHB1, OSER1, ERMN, DGAT2, DHX35, FOXN2, TUBB3, TSR1, RBAK, ATP9B, RPL17-C18orf32, CASP4, PLCB1, UBL5, UBE2R2, GLYCTK, COL9A2,
OGFOD2, LSS, MIDEAS, PIK3IP1, BRD8, SPTLC2, C11orf91, CCDC24, ADRM1, ORAI1, TMEM59L, PWWP2B, INO80B-WBP1, PLEKHO2, ASAP3, GMPS, ATL1, DCBLD1, TRIM4, CFAP206, FNTA, CDC14B, VARS1, HDAC4, TOR1AIP2,
ZNF182, POFUT3, RBM34, ABHD14A-ACY1, ZNF664, KDM3B, WIPI2, YTHDF1, NNT, RBP4, HS3ST2, C6orf52, DMTF1, UCHL3, ODAD4, PDGFD, HPN, TNFSF4, DLST, COG8, FBXL16, CPSF3, MAN2C1, PCNP, TTI1,
CCDC88A, DHX36, ZNF787, TGDS, GHRL, TLL2, KDM3A, STX18, TMED9, TAF4, SH2D2A, TOR2A, SPAST, BFSP1, KIF9, CIAPIN1, HSPE1-MOB4, HSPD1, EIF4B, UTP11, LRRC8A, CCNDBP1, EFNA1, BHLHE40, SF3A2,
HPX, PRKN, FBXO22, TBC1D8, UBXN1, VMA12, PSMA1, ASB3, FAM219A, NUB1, ENOX2, SDHC, KCNC3, CADM2, IVD, EPN1, HEXB, METTL21A, EXOSC10, PKHD1L1, LRAT, MPC1, ZNF48, IER5, POC1B-GALNT4,
MAP3K10, SUN3, ZNF276, CDK8, CPEB3, IQCE, PMPCB, ATRN, AJUBA, CSNK1A1, R3HDM2, MFN2, SYNGAP1, ACADVL, MOSPD1, SLC38A9, CLDN14, TMTC2, PHB2, LIPT2, RRP15, SLIRP, GPAT3, FBXL15, DROSHA,
S100PBP, AAMP, TEF, MAPKAPK3, NUF2, TNFAIP8, RPS25, CFAP184, CKAP2L, DNAJB2, ST3GAL2, KLHL11, SCAP, TJP3, PRIMPOL, ZNF740, ALDOC, RPLP2, CEP250, ERCC1, ARHGAP40, IQCK, PLXNA2, MBTPS2, STK10,
XRN1, NEDD8, BRPF3, BCAS1, UBE4A, GLOD4, SLC29A1, ZNF655, NUDT7, PITPNM1, SOCS6, GAN, PGAM5, CKS2, GCAT, RBM12, ZWINT, DYNC2H1, PINK1, TAF2, PYGL, ZCCHC9, LOC102724159, SPAG4, APPL1,
PIP4K2B, PEMT, STMN3, RPSA, PTK2, PVR, UBQLN2, DNAJC7, ACSS3, UBL3, TRIM25, ADAM28, CA11, TMEM168, DRC12, SCN4A, OFD1, MIDN, WNT2B, PLCH1, LRRC28, KAT2A, ARFIP1, DNER, IPPK,
C4orf33, CD46, LTBP1, RXRB, MTUS1, KIF20B, WWP2, PLCD3, DAZAP2, ABCB9, GATD3B, ZNF697, MYL12B, IL11RA, PIGB, ZKSCAN5, USP43, GPBP1, GOLM2, SNX30, GADD45GIP1, ZNF212, ATP13A4, PCK2, AEBP2,
SH3GL1, IQCN, RESF1, SLX9, DZANK1, TMEM138, ZNF528, DCP2, STX2, GLCCI1, IL1RN, INO80C, RNGTT, IFT54, RPS4Y1, ARHGEF17, ARL4D, TWF1, ARHGAP24, C4BPB, DLG4, TBC1D14, ANKRD16, CTIF, PARVA,
ATP6V1G2, CASKIN2, LMNB1, STX12, SLC1A5, PLOD3, CHRNB2, DDX3X, NDUFAB1, PLBD2, GPI, CXXC1, RAP2A, TBC1D19, RPS4X, CUEDC1, PRAG1, OVGP1, AZIN1, FMR1, FBXL12, FYCO1, TRPV3, SLC29A2, SMARCAD1,
PEDS1, BIRC7, TP53I11, DIAPH1, SORT1, ZNF384, IER3, PIM3, MORF4L2, ADNP2, TMEM181, PLA2G15, IL17RC, ZFP36, WDR37, LEMD3, CPPED1, NR4A1, CCNC, NRXN2, GPATCH2L, TNFRSF10C, PIGL, RARA, MAU2,
WASHC4, RNF138, IGKV6D-41, CBX4, DAGLA, SCN9A, TRAIP, ATP6V1G1, WDR38, LSM1, CGB1, NPHP3, CLASP1, ESYT2, MEF2B, NRAS, VAPA, HSD17B11, NEMP2, KCNK12, SLC25A32, COMTD1, RAG1, EPS8L2, TMEM248,
NRBP1, MCU, ZNF789, CRK, EDEM2, NDUFV1, PNN, ZNF419, TTLL11, KPNA2, SLC7A6, SSBP1, SLC52A2, MIB2, FOXRED1, SNAP47, METTL9, BUB1B, SRR, AARS2, DDX60L, MTMR9, IL17RD, LSM10, TM2D3,
RCAN2, CLDN23, AMOTL2, MAPKAP1, BET1L, KIAA0513, ATRAID, DENND4C, ADPRS, POLR3F, ZNF543, SMG1, RALGAPA1, LANCL1, ALYREF, CATSPERG, EGLN3, ZNF606, STAG2, ZFAND1, CCP110, TXLNA, FLT3LG, TRIM27, CREB3,
AHRR, TMEM51, R3HCC1, RNF122, FOXK2, HIGD1A, ARFGAP1, HSDL2, VEGFD, TAOK2, PUM3, RP9, MAST1, NEDD8-MDP1, TK2, XPA, TERF2IP, SNX25, CCNE2, FNIP2, OAF, PPM1J, ATG3, ARNT, GABARAPL1,
NTHL1, UBR5, PINX1, NFKB2, ACAD9, VAMP4, BTAF1, COMMD7, SLC22A23, ARIH2, TSEN15, RAB8A, ADGRB3, TAFA2, ARMC5, GABARAP, SLC34A3, RWDD4, SLC4A7, DYNLRB2, TRMT61B, TCF3, RER1, ZNRD2, IL4R,
POMT1, ZNF398, MYO1C, TMEM80, CYRIB, GLRX3, ZBTB12, FMO5, ARIH1, TSHR, SLCO4A1, FBF1, EXD3, EPS15, SOD2, PICALM, ZC3HC1, PPP4R3B, FAAP100, SKAP2, RTTN, ATP5F1A, NCSTN, ACKR2, BORCS5,
YARS1, STOML1, POLDIP2, SRSF8, PLEKHM3, IKZF4, CHMP1B, TRMO, JUP, EAF1, KIF20A, MOB1A, ZNF484, HP, RCAN1, GRIK4, RGS5, RPL11, ASXL2, PLAG1, SGSH, REV1, MCAT, POU2AF1, KCNAB2,
ANAPC16, ZNF331, DCAF13, NABP2, PRSS12, ZNF92, GATAD2A, BBC3, SRPRA, NRBF2, PIP4K2C, CPD, KPNA7, NARS1, RBM28, FBXL17, TRABD2A, SLC30A10, SDK2, ZNF76, DYNLT3, CRLS1, KLF5, ZNF747, SCAND3,
ZNF557, MYO9B, IFITM2, RPL22, NCBP2AS2, CDC34, STIM2, PARL, FBXW2, LIG4, GNL2, TPRA1, GON7, LZTS3, MAPK1IP1L, CHD1L, MIX23, SLC8A2, B4GALT7, TIMM50, DNASE1, EPHA2, ATOSA, WDR54, AIRIM,
PKN3, NOM1, ALG10, MATN3, LOXL4, TFPT, PARN, LAD1, OLFM2, UMPS, F12, IFT22, ZFP91, SURF6, MEF2A, CDK5RAP2, CUL3, SLC6A6, TIPRL, CTH, C1orf35, CHRAC1, RALA, CUL5, ZNF83,
RBBP9, TASOR, NMNAT1, POU4F1, SLC39A6, ARF4, PDGFRB, PPM1M, PSMB10, PITPNM3, CRAT, PSMA4, FBXW5, SPATA1, OSTM1, DIP2A, RBBP5, ZNF322, USP47, CNOT6L, OAT, DYNC2I1, ALAS1, MADCAM1, SLC35E2B,
PCNA, CNNM4, ADPGK, FTL, EGR2, ILK, STK17A, CHP1, C8G, GRM1, TENT4A, RERE, EZH1, PRMT6, ZNF223, INPP5B, LRP2BP, EXOC7, RPE, PARP10, ZFX, PYM1, SEMA3G, SEC14L1, CYP20A1,
ID3, NME2, ZFP37, RTCB, BNIP3, WARS1, TAF10, SPOUT1, CDC42, APPBP2, SPCS1, SLC41A3, H4C1, DENND6A, NIT1, CLOCK, NCAPH2, POLR3D, LYSMD1, RHEBL1, NKIRAS1, TMEM106B, MRPL9, PPFIA3, TLK2,
RFT1, AURKAIP1, ZNF792, QTGAL, CEP76, MRPL39, TIMM44, EPG5, C11orf65, KDM5D, CNTNAP5, NPIPB2, CIPC, DPAGT1, TCOF1, OAS3, DYNLT2, CISD3, MOCS2, NOSIP, MRPL46, ZNF619, SMOX, COPS7B, PAK6,
DHX33, TMX3, SKIC3, NTMT1, H1-10, SATB2, DONSON, MGA, TDRKH, DUSP5, EIF4EBP2, ATG16L1, TRIM13, CFAP57, SKIC2, NPLOC4, NCOA3, USE1, PACS1, TRIM21, PHLPP1, INTS12, LLGL2, HIPK1, KIF16B,
TAF6, FSIP1, SYMPK, HAT1, C1S, DSTN, FAM24B, CALM2, DR1, FANCB, LEPROT, PRMT7, VWA7, THTPA, MAP3K8, SYN3, PMEL, SH2B3, PATZ1, WDR46, CACNG2, ZDHHC12, ZKSCAN7, CNOT1, CCNQ,
PLXND1, ELOC, IL6ST, MAP1S, MTSS2, F8, RGS9, SLC37A3, FAM107B, SPAG7, FAM47E, MKKS, ARPC1A, BAIAP2, TPD52L2, ZNF839, ZNF786, MCMBP, ZNF444, TRAF6, IL6R, IPO8, SRGAP3, TMEM216, CPQ,
ABHD14A, MED1, ANKRD26, TCHP, CDH24, CES1, NCOR2, PPP1R37, NCK1, RPUSD4, POMZP3, NT5M, HDAC8, WDR20, PIK3CA, IQSEC1, WDR47, MIA3, BCAT1, TTC31, C12orf57, AAAS, HADHA, THOC7, RMDN3,
FBXW8, IREB2, EXOC5, F10, FGD4, TMED3, ABCC12, C19orf53, ASH2L, NUP35, CUEDC2, RPL36A-HNRNPH2, PPM1H, TMEM129, MAK16, CMTR2, TMEM33, MTNAP1, MAP2K1, ZFYVE27, ACADSB, UBE2V1, NUS1, MTERF1, CCDC86,
ATG13, CYSTM1, EME2, SNAPC3, ZNF555, EPS8, ATF5, ST6GAL1, TRAPPC9, TANGO6, ICAM4, ATG5, USP40, GAS2, RPL10A, TMEM266, THOP1, RHOC, LRRC8D, NEMF, BBS4, GRK4, NECTIN2, PNKD, GET1,
ABTB3, NOL10, WFDC3, OSBP2, CLK2, RNF14, UFL1, HLA-A, CDYL, LIME1, TIMM10, MYD88, CEP55, HMGCS1, CSAD, NAT14, PDS5A, RADIL, PATL1, ELOVL1, CENPA, DUS1L, LONRF3, MPIG6B, ZCCHC4,
MERTK, SMUG1, ZNF765, AFF4, SLC25A19, AK3, SEPTIN1, CSTF3, NAPA, ADNP, KANK1, DGCR6L, CARD19, SOCS3, BRI3, ETNK1, KAT14, MRPS24, TCEA2, CDPF1, ATG4A, CCDC157, IGF1R, RGS3, PAK4,
CALR, MRM2, SPAG8, DOLK, PABIR1, EIF3E, GRIA2, GINS1, LIN28B, HADHB, PDZD11, CMC1, GMNN, TMBIM6, WFDC2, ANKRD54, SMIM12, POM121, TMEM230, PFKL, SVIL, MVB12A, HSPA5, METAP1D, RHBDF1,
ZNF304, GTF2E2, PWWP2A, FBXO30, C6orf62, CALCOCO1, GPATCH2, CTU1, MRPL18, FASTKD5, GPN2, CFAP418, STARD9, SDCCAG8, UGCG, FDXACB1, TCTA, COX5B, SLC25A12, CLDN6, USP45, PLD1, ITPR2, ARHGEF11, SZT2,
ACBD5, RSAD1, C1QL4, C6orf136, PSMC6, PRPSAP1, SASS6, KIF1C, METTL18, IL13RA1, EGR1, LEO1, F2, KCNC1, CRIPT, SEZ6L2, SPRYD4, DDB1, SPDL1, STX8, SAP30BP, CCDC85A, BCL2L1, IQGAP3, DAZAP1,
FAAP20, MFSD8, USP7, WRNIP1, FAM43A, ZNF3, MOGAT1, MCM3AP, S100A13, CZIB, CASP8, DYRK4, BDH2, HES1, CYP24A1, EEF2K, AEN, NUDCD2, B4GALT6, GEMIN2, BAG4, FAM227B, TTLL5, ZNF483, PPIL4,
SAMD4B, SNTB2, PPP1R3C, MSL2, USP12, SCNN1A, AUTS2, F5, GRSF1, STARD6, DCLRE1C, DDX52, CBX2, HDHD2, SNX10, VAMP1, TCF7L2, USP19, DDX5, PSMC2, OCRL, SLC17A9, MTO1, CCDC117, RANBP10,
ZNF337, ZFP36L2, ZNF473, NUDT4B, NMB, LDLRAD4, THADA, SERPINA10, LPCAT1, PSMB4, CDK11A, C8orf76, BCL2L13, HECTD4, ACE2, NEO1, ZNF593, COPS6, PSMD11, C6orf89, SPEF2, DIDO1, AP2B1, EIF1AX, ELOVL3,
CCDC6, FGFR4, CTXN2, GPR37L1, SACM1L, PCID2, TMEM70, CALM3, STXBP1, SSX2IP, TMEM178B, LMF1, CNKSR3, DNAJA2, USP54, PTMA, DLG5, MAVS, GALT, CENPS-CORT, PPP4R1, DMWD, ZNF84, CSK, SPACA5,
BRD2, MINK1, ZBED4, CCDC82, SMC1B, PHACTR2, BUD13, COA6, PPM1B, TMEM214, SLC35F1, MOSPD3, GOLPH3, PRKAA1, ELOB, DALRD3, ACSL1, ZNF420, GFER, MASTL, NPM1, POLR3E, JPT1, GLI4, BCL7B,
MSTO1, HHATL, MT2A, CDK9, FAM222A, PPARD, KCTD18, TIGAR, ZNF134, CA5A, EIF3A, CALM1, COPB1, THAP11, SMARCE1, FNDC3A, TSPAN4, TCTN1, SLC35F6, ADAM17, ACACA, SERTAD3, SH3TC1, BBS12, PEBP4,
MRPL30, GPX4, CRTAP, AHCYL1, SLC7A7, PTCD1, AREL1, PPARG, SEPTIN10, CLIC4, RPN2, DHPS, MAEA, IFI6, SPACA6, ARV1, SEMA7A, SNX12, ZNF582, GPR39, MSANTD2, RBM41, HPF1, CCT2, KLHL8,
CTNNBL1, ST3GAL5, METTL15, UXT, TMUB2, DOCK4, C2orf68, NTAQ1, RPL14, MKRN1, PLEKHG2, POLDIP3, MYC, MMAB, CHERP, ABHD11, PCYT1A, ARID1A, PARP12, MRPL20, IGFLR1, CAPN1, OSBPL9, BCL2L2, GPRC5C,
AIFM2, SLC38A4, ACAP2, ZNF268, PSMD7, ACOX3, UBA2, SLC12A6, EEF1AKMT2, DOP1A, ZDHHC23, YIPF2, IDI1, LRRC23, ASB1, LMO7, MICU3, MTRF1L, LMCD1, FOXA3, PDE4D, DESI1, KIFC2, PPM1A, FUT5,
RPL21, ATP5MC3, PSMD8, USP30, TIMM23B, TRPT1, NR3C2, ARSB, ASAP2, COIL, PDPR, PTK7, AANAT, CACNB3, SDHAF2, FIZ1, TP53BP2, SLC16A3, TMEM128, SERP1, RPS27L, TRIM24, TPST1, WAPL, BBS2,
DIS3, ERLIN2, NAP1L1, AGPAT5, CSNK1G2, BLVRA, HEY2, ITGB1, VCP, TCP1, DCAF1, COA7, VCPKMT, ADPRM, APOA1, PPIB, IPO13, FAM120B, IFRD1, SDAD1, SACK1G, SDCBP2, LAMTOR4, FAM8A1, SAFB2,
NDUFS7, PABPC1, PEAK3, RHEX, BCL7C, RAD18, NFU1, CDK5RAP3, HARBI1, PTP4A1, DST, GPAA1, GARRE1, ATG10, CPSF1, DENR, ZBTB4, DMKN, SLC25A16, CMSS1, GYG1, EVI5, RAD23B, SPATA20, TMEM222,
ANGPTL8, RPS20, ZNF703, TPM4, CFAP52, GCHFR, DLC1, SAXO6, ZNFX1, SLTM, TOR4A, C6orf47, BTF3L4, UVSSA, FYN, SMAD3, SIMC1, GPSM2, SMCO4, PCED1A, POLR2I, SDF2, RABL2A, DUSP16, GINS2,
NIPAL1, LRP10, HNRNPD, OSBPL2, SSNA1, RASSF7, EIF2B4, HMGA2, EPHB4, C11orf68, MEF2D, C3, RING1, ARAP1, ZNF300, SYCE3, CEP57L1, DBR1, HMGN4, SPATA17, RASA1, CHTOP, KPTN, CCDC97, TBPL1,
SNCB, ZNF7, PRRT2, DSTYK, ZNF180, ASPH, RYK, JOSD2, DEPDC1, SSR1, SLC25A23, TOMM22, HOXB5, STRIP2, SH3GLB1, EXT2, ABHD14B, KRT8, WDFY2, EMP2, ARHGAP22, TRIB1, CTSH, RB1CC1, FAM133B,
ABCC2, FAM135B, ZNF394, YWHAB, PTP4A2, ZBTB45, XPNPEP3, ETHE1, TRAPPC2, DDX41, KLF11, FNBP4, COG4, SF3B4, RBM22, GTPBP8, SLC33A1, SUPT3H, ANKRD12, APOA5, WWOX, C2CD5, EHMT1, ARF1, MRPS23,
TSEN54, ERRFI1, PXMP2, ANKLE2, TSLIG3C, RBM39, SLC38A6, NEU1, SUN1, ZNF766, CDKAL1, FKBP4, SMARCD2, ATP5MK, CLPP, UNC80, UBQLN1, CYB5A, RPAP2, PIGA, BMF, CLDN15, MRPS33, SCG3, ANKRD39,
PPP6C, PPP2R5B, SEL1L, ZEB1, ARHGAP23, GFM1, MED28, ZNF529, ACADS, HASPIN, YPEL3, MTBP, HSP90B1, FAM186A, SLC25A43, SRCAP, MECR, SIVA1, SCYL2, RAB37, ABHD18, MIMS2, SLC22A10, PPM1N, HPR,
SERPINB9, ARVCF, TYMP, FIRRM, NSG2, UBE3D, MIXL1, RPS17, TSGA10, INPP5K, PAFAH2, RPS6KA1, PSMD6, INO80, EBAG9, FAM91A1, DHX8, SEL1L2, CTNNBIP1, HSPA1A, BATF2, ADSL, EXT1, SERPINA7, MTCH2,
NUP54, ZNF844, RMDN2, TMC7, NLE1, MTARC2, PRRG2, AOPEP, CPSF6, IGDCC3, SLC35G1, RNASEH2A, TMEM38A, ORC1, RRAGA, NHSL3, STT3B, IKBKG, TANGO2, CEMIP2, ZFP69, CCDC112, TCIRG1, KIF11, BRWD1,
SLC52A3, PIAS4, EFCAB14, ARHGEF39, ADD1, STXBP5, KIAA0232, MAP4K5, NUDCD3, HFM1, C18orf54, STAT3, TRIM45, MATCAP2, PPP2R3B, DESI2, DLGAP4, CEP57, YTHDF2, ZSCAN32, SEC22B, CARMIL1, ECSIT, GTPBP3, ADGRL1,
RPS7, FKSG59, RGL2, RCOR3, ABT1, SMG8, ZNF491, SCRIB, HSD17B8, MIS12, ARHGEF12, SLC22A4, CFAP68, KANK2, KLHL17, RNF114, PNPT1, UTP20, DTWD1, TNFAIP2, CDK2AP1, GPHRB, GRK3, GTF2F2, ANGEL1,
TXNDC17, TERF1, TTC21B, C2CD4A, CNOT6, TNRC18, LIMS1, MTDH, RGN, PAPOLA, C8A, SFR1, SLC12A4, PRICKLE1, SCRT1, CCDC136, PIK3R1, ELP1, THOC5, OSGIN2, ANKEF1, SPOCD1, GALNT10, TTC5, SMAP1,
HGD, DIPK1A, GPR107, XYLB, RAD52, PIH1D2, SIAH1, CHMP3, CDCA7, TAF1D, ESYT1, AGTPBP1, EPHA1, CYREN, SMARCA1, CELF3, MLF1, OTUD6B, NAE1, ZBTB20, SNRNP27, GATAD2B, RAD50, EHD1, TREX1,
JRK, BRWD3, CENPP, HERC5, SH2B1, PACRG, HNRNPLL, GPR35, LHFPL4, TRMT13, CPE, ZC3HAV1L, KPNB1, RNF146, RPGR, SCRN2, RGR, TRMT11, RNF123, NKIRAS2, ST13, MYO18A, FAM20A, P4HA1, VSNL1,
ITGB5, NRSN2, DARS2, RBL2, ALDH3A2, LPIN1, C2, COQ10A, FRS3, ZNF140, EIF3H, SLC13A3, TTC3, USP39, C1GALT1, TXN2, E2F1, PPP1R12C, ALKBH4, ATP11A, ZNF324, TMEM250, TPM3, PITX1, RHOJ,
C4orf46, DERL2, MAP4K3, SHOC2, OSBPL7, HSPB9, SPRED1, ZNF189, MRPL58, SCGN, LIPT1, ZNF770, ZFPL1, CDCA5, GPT, STARD13, ITIH1, BET1, FITM2, DNM1L, GORAB, IFT80, CAMK2N1, MRPL11, RAB11FIP2,
MIEF1, ASF1B, PAFAH1B3, PLEKHG6, TRMT61A, ZNF263, C1GALT1C1L, TTC38, CDK1, FBLN1, UBE2L3, NXN, EHD4, SERGEF, GTF3C6, KANSL1L, GOLGA1, AP3B2, NEK5, ADCK1, C14orf93, ECE1, NGLY1, SLC40A1, UBE2Q2,
CCDC125, GEMIN6, TM7SF3, GTF2H4, SNX29, GALE, MRPS21, CCN2, ATP6V0C, CNPPD1, DHRS11, BIN1, HBP1, CRIPAK, ABHD1, ARL5B, JUN, ARL6IP1, ZNF174, MRPS28, RUBCN, ZNF75D, CASP3, PPP1R14B, CNBD2,
ALAD, SMIM7, SYNJ1, NUDT18, R3HCC1L, FCHO2, MISO1, WDR26, COX15, EP300, MPP1, ASMTL, SLC17A8, ZNF773, ORMDL3, EXOSC3, PITPNA, AGBL5, ALDOA, MED12L, ANKRD50, SIRT6, ZNF609, PNMT, FN1,
TBCD, MGAT2, BCKDK, PCCA, DENND10, INTS5, MRPS31, HERC4, AKAP13, SNRPD1, TTBK2, IQCH, TAB1, RPS5, POLE, POLI, SLBP, PRR4, SYNRG, TRIO, TMEM179B, COG2, ATP5MF-PTCD1, FBXW9, MAGOHB,
XRRA1, SBNO1, MAPK8IP2, CYP3A43, DERA, SGO2, RPS15, APBA3, RPS3, BOD1L1, JUND, UBE2V2, OGFOD3, SLC22A31, WASL, SF3A1, FAM182B, ZNF638, CCDC32, SPECC1, B3GALT6, LRTOMT, GNG7, THUMPD3, SLC35B4,
CP, ACSM1, ATP6V0D1, B4GALT3, RACGAP1, CCDC192, TMED5, SYTL1, TNFRSF8, PDHB, PTRH1, MARCHF10, SRGAP1, ZNF569, FAM86B2, GTF2B, TRIM29, NFKBIA, API5, LZTR1, KLHL27, ZDHHC3, PDE4C, PGGT1B, FAM81A,
FBXO25, GPBP1L1, VPS18, PNPLA3, DHFR2, IFT56, ATP6V0A1, COL1A1, SAXO1, PSMG2, FGF20, ADGRA3, ADCK5, SETD2, THNSL1, VCF1, ASPHD1, ENKUR, RPL27, RUNDC3A, AGRN, PRDX4, PFDN4, ATP2C1, HERPUD2,
SDE2, LTBP4, HSD17B2, G6PC3, ALG10B, DOK4, ABCF2, SCAPER, CYP8B1, SLC7A6OS, C2orf76, DTX3L, JTB, CACNA1H, CFAP97, NOL11, IL5, CDKN2C, ATR, ARHGAP11B, ZNF320, CWF19L2, INSR, FAM110A, CS,
CLDN1, PPIL6, RNF111, COPG2, WDR75, SLC2A1, DHX16, PLCG1, G2E3, SYT7, NOD1, DDX59, SLC25A5, COPS4, ARL1, KLRG1, UBIAD1, ARHGAP17, E4F1, PLXDC1, SMARCA4, UBC, PSD3, ANKRD17, MAP4,
MMD, KPNA3, SRSF2, SSC4D, RALGDS, HECA, PRMT5, TMEM175, GPR3, UTP23, MAPK14, ZNF195, PPP1R3B, C1orf167, PALLD, REEP3, ABCA10, PRPF3, TMEM232, P3H3, CBX1, ZNHIT1, KIF1B, ASB7, TMEM14B,
RILP, KBTBD4, POLR2A, HARS2, TOR1AIP1, ALKBH3, GOLGA7, CNOT9, PUM2, FRMD6, IKZF5, BCL3, PICK1, APOB, CDC25B, SPTB, AIP, TGFA, FMNL2, ESCO1, STAM, NLRP1, CXCL17, DDR1, MRPS18A,
SEC31A, CTBS, KCTD20, CCDC7, PRRC2A, FKBP15, CIDEC, RPS6KL1, CHAMP1, AMDHD2, TOR1A, ZFP41, CDC37L1, SCNN1G, RARS2, MOSMO, PGBD4, MYH7B, SLC9A1, VSIG10, LRIG3, CASC3, ZNF853, ABHD8, SEC13,
DPP9, ABHD10, L3MBTL2, ZNF34, AP3S1, FA2H, KLHL36, GLT8D2, CFAP126, PIM2, METAP1, KIF2A, MROH8, ARRDC3, MAK, RBM18, DMAP1, TMEM45A, UBR7, KDM7A, MARCHF2, NR2F1, ZNF644, KLHL38, ORAI3,
TMEM82, SYAP1, OAZ3, PPP4R3A, TXNDC15, CYBC1, HRAS, IL17RB, PDXDC1, CGB7, EFEMP2, RPRD1B, PXK, PARP9, H3-3A, WAC, TMEM242, RPL17, AZI2, LRRC1, PSMC4, TRABD2B, C18orf21, PPME1, TPM1,
TXNIP, ESRP2, MFSD1, ADD3, CYB561A3, SCUBE1, HSPE1, WDR83, NLRC5, MRPS14, SEMA4B, STYK1, ZNF507, ZNF530, SPIDR, GSTO1, CBX8, RHBG, EPHX2, SGO1, RHOA, WDR45, STC2, ACSL5, SLC9B1,
DYNLRB1, CLEC16A, WDR11, SEZ6, SLC6A12, ZNF589, PHF20, NKX6-3, CEACAM7, NFE2L2, ABR, NOL8, SAAL1, DEK, IER2, ZKSCAN3, PHF13, SYCP2, PHIP, TRAPPC6B, NUP107, PPP1R9B, ZFAND3, RPS6KB2, CAPN10,
ARHGEF1, RUFY1, BLOC1S5-TXNDC5, TES, TUBGCP4, CTC1, PRDM10, TMCO1, SPSB3, OGDHL, RFC5, P2RX4, USHBP1, TIGD4, IMP3, VPS26A, BIRC2, TRAPPC11, PALM2AKAP2, TMEM126B, OCEL1, ALDH9A1, EPM2A, ZBTB35, CASKIN1,
PIGC, CYLD, CYB561D2, CABLES2, VPS29, NAGPA, COG3, TLCD3A, PREP, EFCAB13, CDK2, RTRAF, NDUFS1, TAP1, CIAO2B, ARL17A, WASHC2A, AGFG2, RNH1, ZNF669, SLX4IP, CASZ1, NME1, NUTF2, WDR43,
RARS1, ASXL1, MTRES1, SHB, CDR2, MCOLN1, PHKB, ZNF425, HAUS5, SUGT1, EEFSEC, STAT1, CASTOR2, MRPL36, SLC36A4, XPO6, LRRC15, SGSM2, RNFT2, ATAD5, PLPP6, EPS8L1, PRDX1, TARS2, ANP32A,
CYP4V2, NOL9, SRD5A3, PLEKHJ1, HOXA6, B9D1, ZNF768, PDZD9, IFT74, ITGA2, FOS, RPS18, CDC42SE2, ELP4, TCERG1, PRUNE2, GNAS, ECH1, SHISA5, HBEGF, NELFB, HSD11B1L, OBSL1, ZMIZ1, DAB2IP,
SLC35C1, DRC4, NPPB, TIPE1, KLHL20, MDM2, EIF4A2, DCP1A, NCR3LG1, PRXL2A, TFEB, OSBPL8, ETFBKMT, SLC26A11, CIB2, TOX3, CD37, ZNF267, STRADB, C2orf81, SAMD15, A2M, BMP2K, RBPJ, ZRANB2,
REPIN1, ZZZ3, ADAMTSL2, RTN4, PTPDC1, PHF19, ARL8B, SMAD1, PCLAF, BPHL, PITX3, PGM3, C5orf63, HDGF, MND1, MAPDA, ZNF468, RPL3, FGG, BRCA1, UGGT1, TSPAN9, TMEM131, CPEB2, GXYLT1,
ZFP69B, ADGB, MRPL21, MAPK8, ZNF706, NAA20, ALDH3B1, LHX4, IGFBP1, CDV3, ACAA1, FTH1, ZAP70, C2orf69, ACVR1C, STK38, F11R, ICE2, SMC2, PLEKHM1, MOB4, SRSF3, LCN12, IPO7, ABCA4,
PDK3, RALGPS1, FCHSD2, CHD6, MACF1, GCNT1, RBFOX2, INTS13, OSMR, NABP1, OARD1, IER5L, RAB14, MCRIP2, CAPS2, NANOS2, FIBP, ANXA6, COG1, TRIM28, FGFR1, ORM1, CD247, SLC16A6, KAT7,
LAMTOR2, ATP6V1C1, CYP2R1, TSNAX, PRPF40B, PROSER1, FAM162A, FGF9, AASDH, DDOST, ACTR5, SCP2, HEXA, NUP43, CCDC9, SLC31A1, ACAA2, VIRMA, POGZ, RMI1, WWTR1, ZNF548, COTL1, FAM151B, MOSPD2,
SOWAHC, SLC61A1, PDE6D, CFAP69, SLC2A4RG, LRP6, PSMD13, AGBL2, CDC42EP1, MLXIPL, RPL39, RNF34, PJA2, SP140L, SEPTIN11, FAHD1, AGFG1, PSMA6, UBXN6, SIPA1L1, BCAS3, NUDT1, SELENOW, OXTR, LDHD,
ZKSCAN8, MED17, GAK, SHANK2, TIMP2, HTR5A, RUNX1, ENC1, TAF1C, ZYG11A, TRAPPC4, PPP6R3, DPH5, METTL25, SEC24A, CHMP4C, F2RL1, SPG11, WDR31, TMEM259, TBL1X, QARS1, ZFAND2B, SLC27A2, STARD4,
TRMT2A, TRIAP1, OTUB1, TMEM9B, NBPF9, ACTL6B, ZSCAN29, NICN1, GATC, RPL13, ABCD4, HNRNPR, TMEM208, GCC2, RAB40B, AKAIN1, USP34, PYCR2, BTBD7, OGT, H3C1, ZNF28, SCO1, ARID5A, ALPL,
NPRL3, UBR2, DMD, OPLAH, SREBF1, SANBR, TADA1, DLD, NOXA1, ADSS2, AGXT, NUDT19, PRPF38A, C1QBP, CNIH4, WWC3, STMP1, DSP, LMBR1L, TIPIN, TRAPPC5, RAB11FIP5, GPHRA, CEMIP, POLE4,
TXNDC11, LHFPL5, SPIN2B, CCNA2, RFFL, ITPR1, CHD9, PDE2A, HNF1A, ADAMTSL4, RMI2, RAB3GAP1, RAP1GAP, RPP25L, TAX1BP1, C11orf52, C1orf174, NDFIP2, MORC4, LPXN, KAT6B, PIERCE1, SLC35E2A, ISCA2, ZNF615,
SYNCRIP, PLA2G12A, TRDMT1, PBK, FSIP2, DSCC1, CCDC90B, LIN7C, LNPEP, KMT5B, UBE2W, PDP1, HPS5, GNE, KIAA1958, ADRA1D, RBM17, ANKRD20A4P, HLF, SLC25A13, HSPBP1, ZC3H7A, ALKBH1, ARHGEF16, TTYH1,
GDNF, ING3, SUGP2, PSMC1, TAF1, GTF2A2, RCC2, C2orf72, TTLL4, PGLS, RPS16, SPRING, GNB1L, DCBLD2, EHMT2, FMNL3, HNRNPH1, ACTR8, OLFM1, STAM2, CHCHD5, TCAIM, AKAP1, DAPK2, PLSCR4,
GTF2H2C, G6PD, FBXO4, ADIPOR1, USP14, MIER2, SYNE4, CENPL, CALD1, TMED2, INCA1, ADH6, SFRP4, PNP, ZNF224, PIK3R3, SRRM2, FASTK, EFTUD2, SORBS1, WDR5, ISCA1, STEEP1, UBE2F-SCLY, PASK,
HNRNPK, PDE11A, ENDOG, ZNF407, ASCC1, YME1L1, MAPT, ATIC, EIF3F, WWC1, GCFC2, RANBP9, CIAO3, LRP3, LYAR, SDC4, EEF1D, UBAC1, PARP11, GOLGA8B, MYH10, RFC3, DDX55, PXT1, ERN1,
FAM228B, CST3, HINT3, RWDD2B, ELOVL2, INHBE, DAPK1, TEN1, RSPH3, CAST, KHNYN, NLN, CHSY1, ARHGDIA, YBEY, CENPT, LETMD1, CIZ1, YAP1, ZSCAN16, TTC4, GPSM3, FKBP1A, PARP1, NBR1,
PSMB9, MAN1A1, C3orf52, TOLLIP, TMED8, APOE, BYSL, LONRF1, XPOT, PLPP2, AKAP17A, SETDB1, MED9, NSRP1, MEX3D, SLC39A3, WDR44, FRS2, APH1B, ATF3, QSER1, POLR2H, PLS1, TOP3B, AP3S2,
ZDHHC21, RMC1, ABCC4, BRF1, TCEA1, SETBP1, P4HB, CWC15, DDX1, TRIM44, GPATCH8, CCNG2, DPY19L1, PARM1, PSMA7, TMEM37, GSAP, RBBP6, TUT1, QRICH1, FADS1, EMC7, AMER3, URB2, LMF2,
CITED2, ZNG1C, TSN, S100A1, ITGB1BP1, STAMBP, UTP3, PMM2, HMGCL, STK16, HEMK2, CRELD1, HRG, UBE2E1, SLC25A10, MUC1, ITPRIPL2, ALCAM, ACP2, APP, DHDDS, POM121L2, POP5, LSR, AMACR,
TMEM25, NUCKS1, CCDC142, MRPL15, ZNF674, EOMES, NCEH1, CRBN, HEXIM2, MTTP, KNOP1, XYLT2, TSC1, MET, SRRM3, RAB32, EXTL2, GAL3ST1, PRKAG1, PHPT1, CCZ1B, ZFR, SLC25A25, HTRA2, TRIM37,
MZT2A, ZNF546, SCAI, UBE2Q2P16, TMEM186, MCMDC2, GAB2, PSMG3, CEP120, TMEM79, ANKRD36C, COX19, PLAA, ETF1, RNASEH2C, RPS10-NUDT3, TRIP4, RPL37, NFAT5, MNAT1, ACBD4, AMBP, FAABTP, FLOT1, PIGX,
SLC37A2, PSCA, PLIN2, SEPTIN2, PRXL2B, SOAT1, SLC39A8, RPS6, SYT1, MTMR14, MLST8, TATDN3, RCL1, PSMD12, MARCHF8, POLR2J3, RNF185, TIFA, RRP1, NGRN, DDX23, RPL27A, TRPV2, MT1X, ZNF580,
UCHL5, VWC2L, WSB2, RILPL1, ABLIM1, NSUN2, PNPLA6, CCND3, CCDC12, IFT46, NUP160, UBFD1, AGT, CARINH, DNAAF3, VARS2, MXD4, EXOSC2, JAG1, PDE8A, C5orf15, PTPRS, GPS2, EXOSC7, CGN,
KRABD5, FUS, NSUN5, SDHAF3, CHCHD7, PLEC, FERMT3, LARP4B, HNRNPU, DGKA, UNC50, SH3BP2, HMGXB3, LMNTD2, ZNG1E, ZFP91-CNTF, ZC3H18, SMAD2, P3H1, GNL1, OPA1, IVNS1ABP, SETD5, PIK3R2, CENPW
